Organism: Homo sapiens
Source: Enrichr library Orphanet Augmented 2021
Set type: genes associated with a disease
Resource: http://www.orphadata.org/

Genes (101):
- COL5A2 (collagen type V alpha 2 chain)
- PLSCR4 (phospholipid scramblase 4)
- EGFR (epidermal growth factor receptor)
- FKBP9 (FKBP prolyl isomerase 9)
- IGFBP5 (insulin like growth factor binding protein 5)
- LMOD1 (leiomodin 1)
- OLFML3 (olfactomedin like 3)
- UNC5B (unc-5 netrin receptor B)
- PARVA (parvin alpha)
- ANGPTL2 (angiopoietin like 2)
- MPDZ (multiple PDZ domain crumbs cell polarity complex component)
- EFEMP1 (EGF-like fibulin extracellular matrix protein 1)
- SMARCA1 (SNF2 related chromatin remodeling ATPase 1)
- FN1 (fibronectin 1)
- THBS2 (thrombospondin 2)
- SRPX2 (sushi repeat containing protein X-linked 2)
- EPB41L1 (erythrocyte membrane protein band 4.1 like 1)
- SLIT2 (slit guidance ligand 2)
- PDZRN3 (PDZ domain containing ring finger 3)
- EDNRA (endothelin receptor type A)
- DDR2 (discoidin domain receptor tyrosine kinase 2)
- LUM (lumican)
- TMEM47 (transmembrane protein 47)
- COL1A1 (collagen type I alpha 1 chain)
- FSTL1 (follistatin like 1)
- FIBIN (fin bud initiation factor homolog)
- OBSL1 (obscurin like cytoskeletal adaptor 1)
- SCARA3 (scavenger receptor class A member 3)
- FERMT2 (FERM domain containing kindlin 2)
- LAMB1 (laminin subunit beta 1)
- FBN1 (fibrillin 1)
- ARHGEF17 (Rho guanine nucleotide exchange factor 17)
- CCN1 (cellular communication network factor 1)
- CRYAB (crystallin alpha B)
- YAP1 (Yes1 associated transcriptional regulator)
- KIRREL1 (kirre like nephrin family adhesion molecule 1)
- COL12A1 (collagen type XII alpha 1 chain)
- NAV2 (neuron navigator 2)
- STARD13 (StAR related lipid transfer domain containing 13)
- PDGFRA (platelet derived growth factor receptor alpha)
- BCAR1 (BCAR1 scaffold protein, Cas family member)
- COL4A2 (collagen type IV alpha 2 chain)
- WWTR1 (WW domain containing transcription regulator 1)
- PHLDB1 (pleckstrin homology like domain family B member 1)
- CSPG4 (chondroitin sulfate proteoglycan 4)
- POSTN (periostin)
- LHFPL6 (LHFPL tetraspan subfamily member 6)
- C1QTNF5 (C1q and TNF related 5)
- TNS2 (tensin 2)
- GNG12 (G protein subunit gamma 12)
- HSPB8 (heat shock protein family B (small) member 8)
- TIMP3 (TIMP metallopeptidase inhibitor 3)
- RND3 (Rho family GTPase 3)
- DOCK1 (dedicator of cytokinesis 1)
- DLC1 (DLC1 Rho GTPase activating protein)
- COL16A1 (collagen type XVI alpha 1 chain)
- HTRA1 (HtrA serine peptidase 1)
- ANTXR1 (ANTXR cell adhesion molecule 1)
- COL1A2 (collagen type I alpha 2 chain)
- PXDC1 (PX domain containing 1)
- EHD2 (EH domain containing 2)
- S100A16 (S100 calcium binding protein A16)
- COL3A1 (collagen type III alpha 1 chain)
- PPP1R3C (protein phosphatase 1 regulatory subunit 3C)
- SRPX (sushi repeat containing protein X-linked)
- PRRX1 (paired related homeobox 1)
- MMP2 (matrix metallopeptidase 2)
- SYDE1 (synapse defective Rho GTPase activating protein 1)
- SNAI2 (snail family transcriptional repressor 2)
- PPIC (peptidylprolyl isomerase C)
- RBFOX2 (RNA binding fox-1 homolog 2)
- LIFR (LIF receptor subunit alpha)
- BGN (biglycan)
- LAMB2 (laminin subunit beta 2)
- PMP22 (peripheral myelin protein 22)
- CAVIN1 (caveolae associated protein 1)
- CD276 (CD276 molecule)
- TEAD1 (TEA domain transcription factor 1)
- RTL8B (retrotransposon Gag like 8B)
- CCN2 (cellular communication network factor 2)
- AMOTL2 (angiomotin like 2)
- MXRA5 (matrix remodeling associated 5)
- PRICKLE2 (prickle planar cell polarity protein 2)
- AFAP1L1 (actin filament associated protein 1 like 1)
- ADCY6 (adenylate cyclase 6)
- CDH11 (cadherin 11)
- DENND2B (DENN domain containing 2B)
- LOX (lysyl oxidase)
- PTPN21 (protein tyrosine phosphatase non-receptor type 21)
- ADGRL2 (adhesion G protein-coupled receptor L2)
- PLPP3 (phospholipid phosphatase 3)
- NES (nestin)
- CPE (carboxypeptidase E)
- COL6A1 (collagen type VI alpha 1 chain)
- ISLR (immunoglobulin superfamily containing leucine rich repeat)
- CXCL12 (C-X-C motif chemokine ligand 12)
- PARD3B (par-3 family cell polarity regulator beta)
- SVEP1 (sushi, von Willebrand factor type A, EGF and pentraxin domain containing 1)
- RASAL2 (RAS protein activator like 2)
- COL4A1 (collagen type IV alpha 1 chain)
- PALLD (palladin, cytoskeletal associated protein)

Gene list: Sorsby pseudoinflammatory fundus dystrophy ORPHA:59181
